# egg laying imipramine hypersensitive

Organism: Caenorhabditis elegans
Source: WormBase phenotype annotations

Animals respond to exogenous imipramine at a lower concentration or within a shorter time period than control animals under the same conditions.

Genes whose perturbation gives this phenotype (2):
- srf-10: (allele) WBPaper00001576
- srf-3 (UDP-galactose/UDP-N-acetylglucosamine transporter srf-3): (allele) WBPaper00001576

Identifier: WBPhenotype:0001342
Parent terms: is a egg laying response to drug variant
